Relations of Homo sapiens GDF3 in MSigDB transcription factor motif sets, through Pathway Commons

GDF3 has its expression controlled by GATA1; NKX2-1.